GO term: homogentisate 1,2-dioxygenase activity
Species: Sus scrofa
Database: Gene Ontology annotations
Description: Catalysis of the reaction: homogentisate + O2 = 4-maleylacetoacetate + H+.
Identifier: GO:0004411
Parent terms: is a oxidoreductase activity, acting on single donors with incorporation of molecular oxygen, incorporation of two atoms of oxygen
Aspect: molecular function
Evidence codes: IBA biological aspect of ancestor; IEA electronic annotation

Genes annotated directly (1):
- HGD (homogentisate 1,2-dioxygenase): enables, IEA; IBA
